# OTX2 (orthodenticle homeobox 2)

Organism: Homo sapiens
Source: ChEA3 tissue library, breast
Content: genes co-expressed with the factor in samples of this tissue

Co-expressed genes (300):
OR1L1, KRT125P, GLDCP1, AC093106.4, KRTAP9-4, GRAMD4P4, CT47B1, VN1R70P, OR10G6, OR10R1P, CTB-179I1.3, AC079112.1, RP11-165D20.1, MTND4P3, COX6CP11, OR6C74, RP1-232L24.5, CTD-2028E8.1, IGKV3OR2-5, SFTPA3P, IGKV2-19, MROH2B, PIGQP1, SIGLEC26P, MAGEB6B,
RP11-564H18.1, GS1-542M4.3, OR9I1, KRT8P50, IGHV3-76, AC068287.1, KRTAP5-3, RP11-769N21.2, RP11-18M17.1, RP11-552J9.11, COX6CP3, ZNF788P, IGKV2-38, PPP3R2, TBC1D21, KRTAP4-4, BDH2P1, KRTAP9-9, GLB1L2, BP-2168N6.1, GAPDHS, OR4F28P, AC010975.2, TAS2R16, RP4-666O22.3,
UQCRHP4, CDRT15P14, RP11-178C3.7, CTD-2319I12.9, RP11-407A16.1, RP11-583F24.4, CLDN25, NPBWR1, RP11-215C7.3, OR4L1, MTND4P10, RP1-192P9.1, OVOL2, OR5T1, OR5BB1P, RP11-305E17.4, RP1-154J13.2, RP11-38O23.7, RP11-541M12.3, CTD-2194F4.2, OR52I2, KCND3, RP1-20N18.4, RP11-459O16.7, VN1R67P,
PPIAL4E, AF213884.1, RP4-614C10.5, PPP1R10P1, OR1B1, RPS26P56, IGLVIV-53, PHF7, URAD, AJAP1, APOBEC1, DEFB118, RP11-464I4.1, RP11-10F11.4, OR1Q1, TAAR3P, RP11-583F24.3, MTND5P8, XCL2, HPCA, RP11-492O8.1, RPL7P31, POM121L2, NMNAT1P5, ALPI,
PRMT8, SOX1, RP13-147D17.1, KRT18P58, PKMP4, QTRT1, PNPT1, RP11-814M22.2, AC016894.1, FAM90A23, H2AC11, ART2BP, HNRNPFP1, PPP2R2DP1, FAM47B, RP11-498E11.2, RPS3P2, ARHGAP25, EXOC5P1, TAS2R9, KNOP1P3, PEX12P1, OR1L3, TRAV3, TRIM80P,
RP11-321E2.5, UBE2NP1, AC004006.2, MSRB1P1, KRT18P54, ZNF366, HADHAP1, TMPPE, RP11-28O3.1, CTD-2522B17.8, PA2G4P1, CTD-2616J11.15, ZWILCH, RP13-88F20.1, LAPTM4BP1, CH507-216K13.1, SRGAP3, RP11-527L4.9, AC087762.1, WNT4, RP11-552J9.1, ABHD17AP6, TRIM51BP, C16orf78, RP11-147I11.1,
RP5-967N21.2, RP11-375N15.1, RP11-255A11.4, SLC25A38P1, RPS3AP3, RPS26P24, PIK3R6, C2orf69P1, ACSM5P1, RP11-747H12.1, VN1R5, HMGB1P18, EEF1DP6, RP11-46I8.4, OR2T7, CT47A11, MYBPC2, RP11-344N17.15, NKAIN1P1, RP11-369K17.2, IGKV2D-38, RP11-154P18.2, NDUFB4P5, IGHV3-33-2, KRTAP10-1,
RP11-471G13.2, FAM166AP5, ENPP7P12, PCOTH, GHC-602D8.2, RP11-571M6.15, HMGN1P28, RP11-384B12.3, OR2T4, RP11-285M22.2, AC000078.5, RAC1P5, CIR1P3, PRR25, IGHVIII-76-1, OR7L1P, RP11-404K5.3, CNN2P7, LINC00265-2P, RP11-6K23.1, LKAAEAR1, CBL, PRSS50, RP11-159H20.3, RP13-347D8.7,
PRDX4P1, RP11-409C19.2, TAS2R8, SLC9B1P1, SLC15A5, RP11-552J9.9, TOP3BP1, RP11-125A15.3, RP11-445P17.5, RP11-93M12.1, RP11-693I21.1, CTD-2571L23.9, AC007389.2, ISLR2, PRMT7, AADACL4, RP3-355L5.3, MRPS21P8, NMNAT1P4, C11orf40, ASS1P10, AKR1B10P2, MTND4P33, SSU72L5, AQP7P5,
IGKV2-18, DEFB121, RIT2, CEP72, MROH5, AP000435.3, NPIPB7, RPL31P20, OPN1MW2, KRT16P4, RPL23AP80, SRD5A1P1, ELMO2P1, RP11-206F17.2, NDUFA12P1, RP1-223D17.1, KCNN2, RP11-504E21.1, RP11-301M17.1, RP13-77O11.8, SSX15P, LCN15, KRTAP4-12, DGKK, AC243756.1,
L34079.2, AC009474.1, SAGE2P, LYARP1, SPATA31B1P, FEM1AP3, LRRC53, KCNC1, CRYGFP, FOXK2, GPRASP1, AC092162.2, OR4A41P, CHMP4A, RP11-126O22.11, ARIH2P1, SPAM1, RP5-908D6.1, AC003958.1, KRT41P, RP11-294C11.3, RP1-140J1.4, HSPA8P17, AC007064.29, KRTAP11-1,
JAKMIP1, S100PBP, BNIP3P20, AC004062.2, RP11-115N12.1, RP11-87N24.1, RP11-126O22.2, AF254982.2, RP1-321E8.5, SSU72L2, RP11-177C12.1, BTF3P14, MAGEC3, CTA-963H5.5, DUX4L29, IGHV3-79, CFAP53P1, CRHR1, GCNT1P2, RIBC2, MTND5P35, FAM8A6P, SLC9B1P2, UBE2V1P6, NIPA2P1
